Disease: Non-metastatic prostate cancer
Species: Homo sapiens
Database: DisGeNET, all sources
UMLS: C4759295
Class: Neoplastic Process

Score 0.1 to 0.3 (2):
KLK3, FOLH1

Score below 0.1, mostly text-mined (16):
PLAG1 PROS1 NPEPPS PSAT1 ACP3 CAT CTNNB1 EGFR GRPR HSD3B1 IFI27 OGG1 PLAU PREX1 MIR205 MIR875
